Organism: Mus musculus
Source: MSigDB 2026.2.Mm, Reactome pathways

Members (7):
- Papss1 (3'-phosphoadenosine 5'-phosphosulfate synthase 1)
- Papss2 (3'-phosphoadenosine 5'-phosphosulfate synthase 2)
- Slc26a1 (solute carrier family 26 (sulfate transporter), member 1)
- Slc26a11 (solute carrier family 26, member 11)
- Slc26a2 (solute carrier family 26 (sulfate transporter), member 2)
- Slc35b2 (solute carrier family 35, member B2)
- Slc35b3 (solute carrier family 35, member B3)

Gene set: REACTOME_TRANSPORT_AND_METABOLISM_OF_PAPS
Transport and metabolism of PAPS
Exact source: R-MMU-174362
